GO term: glyceraldehyde-3-phosphate biosynthetic process
Species: Rattus norvegicus
Database: Gene Ontology annotations
Description: The chemical reactions and pathways resulting in the formation of glyceraldehyde-3-phosphate, an important intermediate in glycolysis.
Identifier: GO:0046166
Synonyms: glyceraldehyde 3-phosphate biosynthesis; glyceraldehyde 3-phosphate biosynthetic process; glyceraldehyde-3-phosphate anabolism; glyceraldehyde-3-phosphate biosynthesis; glyceraldehyde-3-phosphate formation; glyceraldehyde-3-phosphate synthesis
Parent terms: is a glyceraldehyde-3-phosphate metabolic process; is a aldehyde biosynthetic process; is a organophosphate biosynthetic process; is a carbohydrate derivative biosynthetic process
Aspect: biological process
Evidence codes: IBA biological aspect of ancestor; IEA electronic annotation; ISO sequence orthology; ISS sequence or structural similarity

Genes annotated directly (5):
- Tpi1 (triosephosphate isomerase 1): involved in, ISS; IBA; ISO
- Slc25a10 (solute carrier family 25 member 10): involved in, ISO
- Pck1 (phosphoenolpyruvate carboxykinase 1): involved in, IEA; ISO
- Tpi1l2 (triosephosphate isomerase 1 like 2): involved in, IBA
- Tkt (transketolase): involved in, ISO
